Sensory neuron, Dorsal root ganglion
Homo sapiens, CellMarker 2.0

Cell Ontology: CL:0000101
Papers: Single-cell and spatially resolved analysis uncovers cell heterogeneity of breast cancer. Journal of hematology & oncology 2022 (PMID 35241110)
Tissue: Dorsal root ganglion
Condition: normal

Marker genes (6):
- GFRA2 (GDNF family receptor alpha 2): experiment (PMID 35241110)
- NRG1 (neuregulin 1): experiment (PMID 35241110)
- P2RX3 (purinergic receptor P2X 3): experiment (PMID 35241110)
- POU4F1 (POU class 4 homeobox 1): experiment (PMID 35241110)
- PTPRT (protein tyrosine phosphatase receptor type T): experiment (PMID 35241110)
- SLC17A7 (solute carrier family 17 member 7): experiment (PMID 35241110)
